# COPI-dependent Golgi-to-ER retrograde traffic

Organism: Rattus norvegicus
Source: Reactome, Enrichment Map gene sets
Note: members projected from human orthologs

Genes (80):
Arcn1, Arf1, Arf3, Arf4, Arf5, Arfgap1, Arfgap2, Arfgap3, Bnip1, Cenpe, Copa, Copb1, Copb2, Cope, Copg1, Copg2, Copz1, Copz2, Gbf1, Kdelr1, Kdelr2, Kdelr3, Kif11, Kif12, Kif13b,
Kif15, Kif16b, Kif18a, Kif18b, Kif19, Kif1a, Kif1b, Kif1c, Kif20a, Kif20b, Kif21a, Kif21b, Kif22, Kif23, Kif26a, Kif26b, Kif27, Kif28, Kif2a, Kif2b, Kif2c, Kif3a, Kif3b, Kif3c, Kif4a,
Kif4b, Kif5a, Kif5b, Kif6, Kif9, Kifap3, Kifc1, Kifc2, Klc1, Klc2, Klc3, Klc4, Napa, Napb, Napg, Nbas, Nsf, Rab1a, Rab1b, Racgap1, Rint1, Sec22b, Stx18, Tmed10, Tmed2,
Tmed3, Tmed7, Tmed9, Use1, Zw10

Identifier: R-RNO-6811434.1
